# TG(14:1(9Z)/18:3(6Z,9Z,12Z)/18:4(6Z,9Z,12Z,15Z))

Organism: Homo sapiens
Source: Harmonizome dataset HMDB Metabolites of Enzymes
Set type: metabolite
Association: protein-metabolite associations by manual literature curation
Measurement: association by literature curation

Genes (34):
- CES1 (carboxylesterase 1)
- LIPC (lipase C, hepatic type)
- PNPLA4 (patatin like domain 4, phospholipase and triacylglycerol lipase)
- CETP (cholesteryl ester transfer protein)
- P4HB (prolyl 4-hydroxylase subunit beta)
- MOGAT1 (monoacylglycerol O-acyltransferase 1)
- LIPE (lipase E, hormone sensitive type)
- DGAT1 (diacylglycerol O-acyltransferase 1)
- LIPG (lipase G, endothelial type)
- APOA1 (apolipoprotein A1)
- PNPLA3 (patatin like domain 3, 1-acylglycerol-3-phosphate O-acyltransferase)
- MOGAT2 (monoacylglycerol O-acyltransferase 2)
- DGAT2 (diacylglycerol O-acyltransferase 2)
- SLC27A1 (solute carrier family 27 member 1)
- MOGAT3 (monoacylglycerol O-acyltransferase 3)
- APOA4 (apolipoprotein A4)
- CPT1B (carnitine palmitoyltransferase 1B)
- APOA5 (apolipoprotein A5)
- LIPF (lipase F, gastric type)
- PLB1 (phospholipase B1)
- APOB (apolipoprotein B)
- APOE (apolipoprotein E)
- PNLIPRP1 (pancreatic lipase related protein 1)
- MTTP (microsomal triglyceride transfer protein)
- LIPA (lipase A, lysosomal acid type)
- LPL (lipoprotein lipase)
- CPT1A (carnitine palmitoyltransferase 1A)
- APOC3 (apolipoprotein C3)
- PNLIPRP2 (pancreatic lipase related protein 2 (gene/pseudogene))
- CD36 (CD36 molecule (CD36 blood group))
- MGLL (monoglyceride lipase)
- CPT2 (carnitine palmitoyltransferase 2)
- CEL (carboxyl ester lipase)
- PNLIP (pancreatic lipase)

Link: http://www.hmdb.ca/metabolites/HMDB48109
